Organism: Homo sapiens
Source: Gene Ontology annotations
Aspect: biological process
Evidence codes: IDA direct assay; IEA electronic annotation; ISS sequence or structural similarity

Genes annotated directly (17):
- CPNE5 (copine 5): involved in, IDA (occurs in melanocyte) PMID:23999003; IEA
- CPNE6 (copine 6): involved in, IDA (occurs in melanocyte) PMID:23999003
- CPNE9 (copine family member 9): involved in, IDA (occurs in melanocyte) PMID:23999003; IEA
- ITSN2 (intersectin 2): involved in, IDA (occurs in melanocyte) PMID:23999003
- NEDD4L (NEDD4 like E3 ubiquitin protein ligase): involved in, IDA (occurs in melanocyte) PMID:23999003
- PLAA (phospholipase A2 activating protein): involved in, ISS; IEA
- RASAL1 (RAS protein activator like 1): involved in, IDA (occurs in melanocyte) PMID:23999003
- RIMS1 (regulating synaptic membrane exocytosis 1): involved in, IDA (occurs in melanocyte) PMID:23999003; IEA
- RIMS2 (regulating synaptic membrane exocytosis 2): involved in, IDA (occurs in melanocyte) PMID:23999003; IEA
- RNF157 (ring finger protein 157): involved in, ISS
- SMURF1 (SMAD specific E3 ubiquitin protein ligase 1): involved in, IDA (occurs in melanocyte) PMID:23999003
- SYT1 (synaptotagmin 1): involved in, IDA (occurs in melanocyte) PMID:23999003; IEA
- SYT17 (synaptotagmin 17): involved in, IDA (occurs in melanocyte) PMID:23999003
- SYT2 (synaptotagmin 2): involved in, IDA (occurs in melanocyte) PMID:23999003; IEA
- SYT3 (synaptotagmin 3): involved in, IDA (occurs in melanocyte) PMID:23999003
- SYT4 (synaptotagmin 4): involved in, IDA (occurs in melanocyte) PMID:23999003
- UNC13A (unc-13 homolog A): involved in, IDA (occurs in melanocyte) PMID:23999003

Genes annotated directly: involved in, IEA (5):
CACNG7, CPNE8, MUL1, PRKN, SLC23A2

GO term: positive regulation of dendrite extension
Any process that activates or increases the frequency, rate or extent of dendrite extension.
Identifier: GO:1903861
Synonyms: up regulation of dendrite extension; up-regulation of dendrite extension; upregulation of dendrite extension
Parent terms: is a positive regulation of cell growth; is a positive regulation of developmental growth; is a regulation of dendrite extension
Regulates: positively regulates dendrite extension
